# lipid kinase activity

Organism: Caenorhabditis elegans
Source: Gene Ontology annotations
Aspect: molecular function
Evidence codes: IBA biological aspect of ancestor; IEA electronic annotation

Catalysis of the phosphorylation of a simple or complex lipid.

Genes annotated directly (2):
- cerk-1 (Ceramide kinase 1): enables, IBA
- F52C9.3 (uncharacterized protein): enables, IEA

Further genes annotated to more specific terms (17):
- dgk-4 (Diacylglycerol kinase)
- dgk-3 (putative diacylglycerol kinase 3)
- vps-34 (Phosphatidylinositol 3-kinase catalytic subunit type 3)
- pifk-1B (Phosphatidylinositol 4-kinase beta)
- age-1 (Phosphatidylinositol 3-kinase age-1)
- ZC8.6 (Phosphatidylinositol 4-kinase type 2)
- ppk-2 (1-phosphatidylinositol-5-phosphate 4-kinase)
- dgk-2 (DAGKc domain-containing protein;Diacylglycerol kinase)
- dgk-5 (Diacylglycerol kinase;Putative diacylglycerol kinase K06A1.6)
- piki-1 (Phosphatidylinositol 3-kinase piki-1)
- ppk-1 (PIPK domain-containing protein)
- sphk-1 (Sphingosine kinase 1)
- ppk-3 (1-phosphatidylinositol-3-phosphate 5-kinase)
- pifk-1A (1-phosphatidylinositol 4-kinase;PhosphoInositide Four Kinase (PI-4 Kinase))
- atl-1 (Serine/threonine-protein kinase ATR;non-specific serine/threonine protein kinase)
- dgk-1 (Diacylglycerol kinase)
- C56A3.8 (Phosphatidylinositol 4-kinase type 2)

Identifier: GO:0001727
Parent terms: is a kinase activity
Child terms with annotated genes: ceramide kinase activity (2); ATP-dependent diacylglycerol kinase activity (6); sphingosine kinase activity (1); phosphatidylinositol kinase activity (11)
